Organism: Dictyostelium discoideum
Source: Gene Ontology annotations
Aspect: molecular function
Evidence codes: IEA electronic annotation

Genes annotated directly (1):
- DDB_G0289199 (hypothetical protein): enables, IEA

GO term: mRNA 5'-triphosphate monophosphatase activity
A 5'-end triphospho-[mRNA] + H2O = a 5'-end diphospho-[mRNA] + H+ + phosphate.
Identifier: GO:0140818
Synonyms: mRNA 5'-phosphatase activity
Parent terms: is a polynucleotide 5'-phosphatase activity; is a pyrophosphatase activity; is a catalytic activity, acting on RNA
